Organism: Xenopus tropicalis
Source: Gene Ontology annotations
Aspect: cellular component
Evidence codes: IBA biological aspect of ancestor

Genes annotated directly (1):
- vps39: part of, IBA

GO term: lysosomal HOPS complex
Any HOPS complex that is part of a lysosomal membrane.
Identifier: GO:1902501
Synonyms: lysosomal membrane HOPS complex
Parent terms: is a vacuolar HOPS complex; part of lysosomal membrane
